144 min post first-cleavage Ce
Caenorhabditis elegans, WormBase development annotations

The time period encompassing the 144th minute post first cleavage at 20 Centigrade with respect to Sulston's lineage tree.

Identifier: WBls:0000255
Parent terms: is a occurrent; is a C. elegans life stage occurring during gastrulation; part of gastrulating embryo Ce

Genes expressed at this stage: WBPaper00040986 (82):
- hmg-11 (HMG)
- tbx-37 (T-box protein 37)
- pha-4 (Defective pharyngeal development protein 4)
- R144.3 (C2H2-type domain-containing protein)
- ZK185.1 (C2H2-type domain-containing protein;Coiled-coil domain-containing protein 52)
- F16B12.6 (DUF7747 domain-containing protein)
- ceh-32 (Homeobox protein ceh-32)
- dsl-1 (Delta-like protein dsl-1)
- lin-26 (Transcription factor lin-26)
- pes-1 (Forkhead box protein pes-1)
- end-3 (GATA-type domain-containing protein)
- gadr-1 (pseudo)
- sdz-28 (BTB domain-containing protein)
- F38C2.7 (C3H1-type domain-containing protein)
- elt-6 (Transcription factor elt-6)
- sea-1 (T-box transcription factor 18)
- mep-1 (MOG interacting and ectopic P-granules protein 1)
- dve-1 (Homeobox protein dve-1)
- pbrm-1 (Bromo domain-containing protein;HMG box domain-containing protein)
- ceh-43 (Homeobox domain-containing protein;Homeobox protein ceh-43)
- lin-1 (ETS domain-containing protein)
- sdz-38 (C2H2-type domain-containing protein)
- ceh-36 (Homeobox protein ceh-36)
- nhr-69 (Nuclear hormone receptor family member nhr-69)
- ceh-27 (Homeobox domain-containing protein)
- cdc-5L (Cell division cycle 5-like protein)
- tbx-11 (Putative T-box protein 11)
- tps-2 (Alpha,alpha-trehalose-phosphate synthase;Trehalose-6-phosphate phosphatase C-terminal domain-containing protein)
- cep-1 (Transcription factor cep-1)
- ceh-21 (Homeobox protein ceh-21)
- pal-1 (Homeobox protein pal-1)
- lin-13 (Zinc finger protein lin-13)
- tbx-8 (T-box transcription factor tbx-8)
- hsp-3 (Heat shock 70 kDa protein C)
- aptf-4 (Transcription factor aptf-4)
- tbx-35 (T-box transcription factor tbx-35)
- attf-2 (AT hook Transcription Factor family)
- skr-8 (Skp1-related protein)
- T22C8.3 (C2H2-type domain-containing protein)
- nhr-25 (Nuclear hormone receptor family member nhr-25)
- pgp-2 (ABC-type xenobiotic transporter)
- nhr-57 (Nuclear hormone receptor family member nhr-57)
- lir-2 (C2H2-type domain-containing protein)
- swsn-7 (ARID domain-containing protein;SWI/SNF chromatin remodeling complex subunit swsn-7)
- B0310.2 (C2H2-type domain-containing protein;Putative zinc finger protein B0310.2)
- tlp-1 (Zinc finger protein tlp-1)
- glp-1 (glp-1/Notch intracellular domain)
- hmg-1.2 (High mobility group protein 1.2)
- med-2 (GATA-type domain-containing protein)
- eef-1A.1 (Elongation factor 1-alpha)
- alr-1 (Homeobox ARX homolog alr-1)
- elt-7 (Transcription factor elt-7)
- sdc-2 (Sex determination and dosage compensation protein sdc-2)
- ref-1 (Regulator of fusion ref-1)
- eor-1 (C2H2-type domain-containing protein;Zinc finger protein)
- hlh-26 (Helix-loop-helix protein 26)
- egl-5 (Homeobox protein egl-5)
- mml-1 (BHLH domain-containing protein;Protein WBSCR14 homolog)
- myrf-2 (Myelin regulatory factor homolog 2, N-terminal)
- egl-27 (Egg-laying defective protein 27;GATA-type domain-containing protein)
- dpl-1 (Transcription factor dpl-1)
- F21D5.9 (C2H2-type domain-containing protein)
- nfyb-1 (Nuclear transcription factor Y subunit nfyb-1)
- lin-39 (Homeobox protein lin-39)
- cnd-1 (Neurogenic differentiation factor 1)
- nhr-2 (Nuclear hormone receptor family member nhr-2)
- die-1 (C2H2-type domain-containing protein)
- hnd-1 (Hand transcription factor 1)
- hlh-1 (Myoblast determination protein 1 homolog)
- tbx-38 (T-box protein 38)
- his-72 (Histone H3.3 type 2)
- isw-1 (Chromatin-remodeling complex ATPase chain isw-1)
- fkh-4 (Forkhead box protein fkh-4)
- hlh-3 (Helix-loop-helix protein 3)
- lsy-27 (Zinc finger protein lsy-27)
- mir-57 (ncRNA)
- sup-37 (C2H2-type domain-containing protein)
- sma-9 (Transcription factor sma-9)
- lin-11 (Protein lin-11)
- moe-3 (CCCH-type zinc finger protein moe-3)
- unc-130 (Forkhead box protein unc-130)
- cwn-1 (Protein Wnt-1)
